Organism: Homo sapiens
Source: Harmonizome dataset GO Molecular Function Annotations 2015
Set type: molecular function

Genes (188):
PCOLCE2, RNASE7, STAB2, LTBP2, ADGRE2, PRELP, MPO, SEMA5A, BGN, ADAMTS3, THBS3, APLP1, ADA2, MPIG6B, RSPO2, COMP, FN1, TGFBR2, PF4V1, PODXL2, SOST, HABP2, APOE, GREM2, AZU1,
LTBP4, THBS2, JCHAIN, AGRN, AAMP, REG4, CCL8, COL25A1, AOC1, STAB1, FSTL1, PTPRF, FGFBP3, PAFAH1B1, RSPO1, SHH, TENM1, MDK, ANOS1, SERPINA5, PDCD5, HAPLN1, CCN4, LYVE1, LIPH,
HAPLN2, GPNMB, SELL, TREM2, IMPG2, FGF2, FGFRL1, SUSD5, FGF10, HSD17B12, SLIT2, CHRD, BMP4, KNG1, CD44, DPYSL3, RSPO4, ADAMTS8, PGLYRP2, FBLN7, RSPO3, POSTN, ZNF207, NOD1, NRP2,
HYAL2, HAPLN3, SERPINA10, CEMIP, PF4, NRP1, VEGFB, PTN, VIT, VCAN, CCL2, HBEGF, NCAN, PLA2G5, CCL15, PGLYRP4, VEGFA, CRISPLD2, FGF7, HRG, SERPINC1, THBS1, TNXB, LRPAP1, CXCL6,
RPL29, CFH, COL13A1, C6orf15, CXCL13, ZNF146, APOA5, PGF, MSTN, PGLYRP3, VTN, TGFBR3, ADAMTS1, EPYC, LAYN, LPL, LIPI, HDGF, CCN6, BCAN, CCDC80, CXCL10, NAV2, FGF4, LXN,
HAPLN4, CTSG, SPOCK3, LIPC, MAMDC2, ANG, NLRP3, CCN2, DCN, SPOCK2, PGLYRP1, ENG, CHODL, SERPIND1, CCN1, APOH, CCN5, BSPH1, FGFR4, ABI3BP, SFRP1, FGF9, COL5A1, APLP2, CCN3,
SERPINE2, F11, PCSK6, FGFBP1, ECM2, TNFAIP6, PCOLCE, LAMC2, LIPG, FGFR2, HMMR, PRG2, APOB, BMP7, APP, ELANE, CCL23, THBS4, LTF, SOD3, FGF1, SMOC2, PTCH1, ADAMTSL5, COL5A3,
C1QBP, ITGAM, NDNF, CLEC3B, TLR2, CCL7, RPL22, EGFLAM, NOD2, CXCL11, SAA1, SELP, FGFR1

Set: glycosaminoglycan binding
Interacting selectively and non-covalently with any glycan (polysaccharide) containing a substantial proportion of aminomonosaccharide residues. (Gene Ontology, GO_0005539)
Link: http://amigo.geneontology.org/amigo/term/GO:0005539
